Organism: Bos taurus
Source: Gene Ontology annotations
Aspect: biological process
Evidence codes: IEA electronic annotation

Genes annotated directly (1):
- SLC25A42 (solute carrier family 25 member 42): involved in, IEA

Further genes annotated to more specific terms (1):
- SLC25A16 (solute carrier family 25 member 16)

GO term: coenzyme A transmembrane transport
The process in which coenzyme A is transported across a membrane. Coenzyme A, 3'-phosphoadenosine-(5')diphospho(4')pantatheine, is an acyl carrier in many acylation and acyl-transfer reactions in which the intermediate is a thiol ester.
Identifier: GO:0035349
Synonyms: coenzyme A membrane transport
Parent terms: is a coenzyme A transport; is a purine-containing compound transmembrane transport
Child terms with annotated genes: mitochondrial coenzyme A transmembrane transport (2)
